Organism: Gallus gallus
Source: Gene Ontology annotations
Aspect: biological process
Evidence codes: IEA electronic annotation

Genes annotated directly (2):
- ATP9A (ATPase phospholipid transporting 9A (putative)): involved in, IEA
- LRRK2 (leucine rich repeat kinase 2): involved in, IEA

Further genes annotated to more specific terms (1):
ARFIP1

GO term: regulation of retrograde transport, endosome to Golgi
Any process that modulates the frequency, rate or extent of retrograde transport, endosome to Golgi.
Identifier: GO:1905279
Synonyms: regulation of retrograde (endosome to Golgi) transport
Parent terms: is a regulation of intracellular transport; is a regulation of vesicle-mediated transport
Regulates: regulates retrograde transport, endosome to Golgi
Child terms with annotated genes: negative regulation of retrograde transport, endosome to Golgi (1)
